GP2 (Homo sapiens): relations recorded in curated interaction databases

GP2 interacts with AMY2A (HPRD) [PMID 1284286]; ANXA4 (HPRD) [PMID 12324456]; CAV1 (HPRD) [PMID 11039464]; GLP1R (BioGRID) [PMID 26272612]; JAGN1 (IntAct/BioGRID) [PMID 32296183]; SOX30 (IntAct/BioGRID) [PMID 21988832]; SRC (HPRD) [PMID 11039464]; TSSK3 (IntAct/BioGRID) [PMID 21988832]; YES1 (HPRD) [PMID 11039464].